# Muscle Cramp

Organism: Homo sapiens
Source: Enrichr library DisGeNET
Set type: genes associated with a disease
Resource: https://www.disgenet.org

Genes (85):
AMPD1, AMPD3, ANG, AR, ATP2A1, ATXN2, ATXN3, C9orf72, CACNA1S, CASQ1, CASR, CAV3, CCNF, CFAP410, CFTR, CHCHD10, CHMP2B, CHRNE, CLCN1, COL4A1, CPT2, CYP24A1, DAO, DCTN1, DMD,
DNA2, DOK7, EEF1A2, EPHA4, ERBB4, FBXO38, FIG4, FKRP, FUS, GABRA3, GFPT1, GLA, GLE1, HINT1, HNRNPA1, HSPB1, ISCU, KCNJ1, KCNJ18, LDHA, LMNA, MATR3, MORC2, MPZ, MYF6,
NEFH, NEK1, OPA3, OPTN, ORAI1, PFN1, PHGDH, PON1, PON2, PON3, PPARGC1A, PRPH, PSAT1, SCN4A, SLC12A1, SLC12A3, SLCO1B1, SMN1, SMN2, SNRPN, SNURF, SOD1, SQSTM1, STIM1, STMN1,
TAF15, TARDBP, TBK1, TRAPPC11, TREM2, UBQLN2, UNC13A, VAPB, VCP, VHL
